Gene list: mesenchymal stem cell
Species: Homo sapiens
Database: Enrichr library Tissue Protein Expression from ProteomicsDB
Set type: proteins with high abundance in a cell line or tissue by mass spectrometry
Resource: https://www.proteomicsdb.org/

Genes (301):
RIN1, FAM120C, KBTBD2, BRPF3, TRAF7, PABPC4L, ZNF148, PLXNA3, PCLO, HOXB3, GREM2, ATF6B, LOXL1, ACTRT3, AADACL4, MYL12B, CDC7, MLC1, TM2D3, ANKRD62, ESPN, CDK17, SPATA13, LOXL2, ZNF85,
ZDHHC17, SRPX2, DNAH9, NCOR2, AMOTL2, ATP11B, CCN1, ADAMTSL1, BLTP3B, CTRL, KDM5B, CCM2, LINC02912, RUNDC3B, NPRL3, HMCN2, DSE, SLCO6A1, ZNF225, HTN1, DNAH3, DCAF13, KRTAP24-1, ATP8B2, FAT1,
MSGN1, UCN, ASXL1, ZNF721, NRK, BEND4, UTP14A, NOG, SCRT1, RBM6, RPL26L1, ZNF777, CDAN1, PLD6, MAP4K4, KIF18A, ANKRD11, COL11A2, TMEM140, NIPAL2, CELF3, WDR90, PTH1R, MEIS1, GDF6,
TNRC6A, SPMAP2, XIRP1, SLIT3, IL3RA, ATG2A, ZMYM4, DNAJC27, NEUROD4, KLRG1, NCOA1, SS18L2, ATMIN, LZTR1, KRT27, RSKR, BRD10, CELSR1, VSIG8, TGFB2, CCND1, C10orf67, UNC80, TAAR8, C2CD2,
PMFBP1, SEMA3C, CCDC162P, KLHL24, POU6F1, ARMC5, MYBL1, RACGAP1, IMP4, FBXL5, IRAK3, AFDN-DT, PDE4DIP, SLC30A8, RFLNA, TFAP4, ZNF888, OR2A25, SSH1, LINS1, DNHD1, KIF2B, RBMXL2, AP3B2, TAB2,
REXO4, H1-8, PLK4, TSNAXIP1, SORCS2, NTNG2, CREBZF, SAXO1, IL38, SNW1, C6orf62, KLHL8, HMMR, CHST13, CPEB2, SERTAD1, HSH2D, ZBTB48, IL21R, SMAD9, FHDC1, PER2, TAF11, TMIGD1, LOXL3,
MED6, FRMD4A, ANGPTL4, ADAMTS2, COX4I2, WRN, PRDM2, C3orf22, TMPRSS11A, ADAMTS4, GSTA5, DNAAF3, NCF1C, AFP, CEP85, RPS4Y1, LOXL4, MAB21L1, AMOT, BBS9, CFAP74, PACSIN1, MAP7D3, ZNF23, ZFHX4,
RASAL2, BRD9, OR2I1, ITPRID2, GNAT2, SULF1, SLBP, WNT5B, KRT32, PIKFYVE, RPE65, KLHL20, ADAMTS9, KRT28, KCNIP4, AKR7L, BCL9L, WIZ, ALKBH8, CDKL3, TRPV3, MYL12A, COL4A3, ARAF, SPANXN5,
TTLL5, BOD1L1, MAML3, DLL1, POLR3F, KMT5B, VWA3B, FAM13A, TSGA10IP, SLX9, MAPDA, MPND, TBR1, DRC4, ACOXL, GREM1, CENPB, CCDC27, ZNF518B, SLC44A3, FAM180A, PSG1, SEC16B, MUC12, ALPK3,
COL11A1, ADNP2, DUOX1, KDM3A, CCR2, CCNF, EGR2, MOV10L1, BICRA, SPAG16, USP42, IL6, LIF, KRT72, HGF, SCML2, PKDREJ, RAB40C, ALOX12B, ODF2, ZNF646, MPHOSPH10, RTKN, ATG2B, RASGRP3,
SCUBE3, OR6C76, RNF112, TAF8, MGA, TPRN, CAAP1, KCNQ5, FBN3, COL8A1, IFT57, CITED1, PCDHB12, RBMS2, KRT71, KRT31, FGFBP3, EFCAB5, PHF14, PHF3, SMARCA1, NARF, KRT82, CRLF1, MTCL2,
KIAA1614, PNLIP, SSPOP, SRPX, PRR14, BRIP1, EDIL3, DSG4, FGF5, RERGL, ANO9, PAPOLB, SNRPN, MTO1, RDM1, CENPO, PODNL1, UBAC2, OSBPL7, AGTPBP1, C19orf44, KDM5A, ZRANB1, YDJC, ZNF101,
PCDHA1
